GO term: regulation of intracellular signal transduction
Species: Xenopus tropicalis
Database: Gene Ontology annotations
Description: Any process that modulates the frequency, rate or extent of intracellular signal transduction.
Identifier: GO:1902531
Synonyms: regulation of intracellular signaling cascade; regulation of intracellular signaling chain
Parent terms: is a regulation of signal transduction
Regulates: regulates intracellular signal transduction
Child terms with annotated genes: regulation of TOR signaling (58); regulation of intracellular steroid hormone receptor signaling pathway (5); regulation of hippo signaling (17); regulation of cytoplasmic pattern recognition receptor signaling pathway (15); regulation of canonical NF-kappaB signal transduction (76); regulation of MAPK cascade (227); regulation of retinoic acid receptor signaling pathway (2); regulation of calcium-mediated signaling (6); regulation of small GTPase mediated signal transduction (111); regulation of phosphatidylinositol 3-kinase/protein kinase B signal transduction (37); regulation of stress-activated protein kinase signaling cascade (6); regulation of vitamin D receptor signaling pathway (1); regulation of protein kinase C signaling (1); regulation of cAMP/PKA signal transduction (24); regulation of endoplasmic reticulum unfolded protein response (5); regulation of non-canonical NF-kappaB signal transduction (9); regulation of signal transduction by p53 class mediator (7); regulation of cell cycle checkpoint (7); regulation of hypoxia-inducible factor-1alpha signaling pathway (1); negative regulation of intracellular signal transduction (159); positive regulation of intracellular signal transduction (251); regulation of SREBP signaling pathway (3); regulation of intrinsic apoptotic signaling pathway (17)
Aspect: biological process
Further genes annotated only to more specific terms: 600
Evidence codes: IBA biological aspect of ancestor; IEA electronic annotation

Genes annotated directly: acts upstream of or within, IEA (6):
crk, map4k1, mapkapk5, nfat5, obscn, stk4

Genes annotated directly: involved in, IBA (17):
ankrd54 dab2ip nf1 ppm1d rasa1 rasa2 rasa3 rasa4 rasal1 rasal2 rasal3 samsn1 sash3 syngap1 tnfaip8 tnfaip8l2 tnfaip8l3
